Organism: Homo sapiens
Source: miEAA, miRTarBase mature

microRNAs (13):
- hsa-miR-130b-5p
- hsa-miR-150-5p
- hsa-miR-155-5p
- hsa-miR-186-3p
- hsa-miR-216b-5p
- hsa-miR-3064-3p
- hsa-miR-4715-3p
- hsa-miR-4753-3p
- hsa-miR-4776-3p
- hsa-miR-483-3p
- hsa-miR-615-3p
- hsa-miR-6749-3p
- hsa-miR-8063

microRNA set: MUT
